negative regulation of sprouting angiogenesis
Homo sapiens, Harmonizome dataset GO Biological Process Annotations 2023

Any process that stops, prevents or reduces the frequency, rate or extent of sprouting angiogenesis. (Gene Ontology, GO_1903671)

Link: http://amigo.geneontology.org/amigo/term/GO_1903671
Set type: biological process
Association: gene-biological process associations from curated gene annotations
Measurement: association by literature curation

Genes (11):
- SYNJ2BP (synaptojanin 2 binding protein)
- THBS1 (thrombospondin 1)
- ALOX5 (arachidonate 5-lipoxygenase)
- EPN2 (epsin 2)
- EPN1 (epsin 1)
- CREB3L1 (cAMP responsive element binding protein 3 like 1)
- PIK3CB (phosphatidylinositol-4,5-bisphosphate 3-kinase catalytic subunit beta)
- E2F2 (E2F transcription factor 2)
- ADAMTS9 (ADAM metallopeptidase with thrombospondin type 1 motif 9)
- SEMA6A (semaphorin 6A)
- KLF2 (KLF transcription factor 2)
